Disease: acute lymphoblastic leukemia
Species: Mus musculus
Database: Rat Genome Database disease ontology annotations
Description: A acute leukemia that is characterized by over production of lymphoblasts.
Identifier: DOID:9952
Synonyms: acute lymphoblastic leukaemia; acute lymphoblastic leukemia, adult; acute lymphoblastic leukemia, L1; acute lymphoblastic leukemia, L2; acute lymphoblastic leukemia, Philadelphia-positive; acute lymphocytic leukaemia
Parent terms: is a acute leukemia
Child terms with annotated genes: childhood acute lymphocytic leukemia (3); B-cell acute lymphoblastic leukemia (110); T-cell acute lymphoblastic leukemia (91); adult acute lymphocytic leukemia (2); Acute Lymphoblastic Leukemia, with Lymphomatous Features (1)
Evidence codes: IAGP association of genotype and phenotype; IMP mutant phenotype; ISO sequence orthology

Genes annotated directly (127):
- Eng (endoglin): disease progression, ISO PMID:17572488
- Arnt (aryl hydrocarbon receptor nuclear translocator): ISO from CTD PMID:22674224
- Kdm2b (lysine (K)-specific demethylase 2B): ISO PMID:21310926
- Dhfr (dihydrofolate reductase): ISO PMID:9226157 | disease progression, ISO PMID:12972803; ISO PMID:19861437; ISO PMID:22969948
- Ephx1 (epoxide hydrolase 1, microsomal): ISO from CTD PMID:21983886 | susceptibility, ISO PMID:19593802; ISO PMID:21983886; ISO PMID:22930568
- Abcg2 (ATP binding cassette subfamily G member 2 (Junior blood group)): ISO PMID:12100141 | disease progression, ISO PMID:15521915
- Vpreb1a (V-set pre-B cell surrogate light chain 1A): ISO from CTD PMID:26214592
- Mtr (5-methyltetrahydrofolate-homocysteine methyltransferase): disease progression, ISO PMID:21618417; ISO PMID:26605150 | susceptibility, ISO PMID:15159311
- Ercc1 (excision repair cross-complementing rodent repair deficiency, complementation group 1): ISO PMID:16723154 | susceptibility, ISO PMID:16435384
- Nup214 (nucleoporin 214): ISO from CTD; ISO from OMIM; ISO from ClinVar PMID:25741868
- Ccnd1 (cyclin D1): ISO PMID:22391157
- Gstp1 (glutathione S-transferase, pi 1): disease progression, ISO PMID:10666194 | susceptibility, ISO PMID:15738600
- Pag1 (phosphoprotein associated with glycosphingolipid microdomains 1): ISO from CTD PMID:23334668
- Abcb1a (ATP-binding cassette, sub-family B member 1A): ISO from CTD PMID:22674224 | susceptibility, ISO PMID:22674224
- Il10 (interleukin 10): ISO PMID:21653647 | treatment, ISO PMID:15860861
- Dnmt3a (DNA methyltransferase 3A): treatment, ISO PMID:25242092
- Atrx (ATRX, chromatin remodeler): ISO from ClinVar PMID:25741868
- Tyms (thymidylate synthase): treatment, ISO PMID:25007187
- Ifng (interferon gamma): susceptibility, ISO PMID:21067287
- Tas2r103 (taste receptor, type 2, member 103): ISO from CTD PMID:19838194
- Abo (ABO, alpha 1-3-N-acetylgalactosaminyltransferase and alpha 1-3-galactosyltransferase): susceptibility, ISO PMID:17065136
- Crlf2 (cytokine receptor-like factor 2): ISO from CTD PMID:19838194
- Cd40lg (CD40 ligand): IMP PMID:9292526
- Rb1 (RB transcriptional corepressor 1): ISO from CTD PMID:23334668
- Ikzf1 (IKAROS family zinc finger 1): ISO from CTD PMID:19684604; ISO PMID:24786325; ISO from ClinVar PMID:25741868
- Gata3 (GATA binding protein 3): ISO from CTD PMID:35115686
- Pon1 (paraoxonase 1): susceptibility, ISO PMID:22976839
- Ikzf3 (IKAROS family zinc finger 3): ISO from CTD PMID:23334668
- Hk1 (hexokinase 1): ISO PMID:21921332
- Xrcc1 (X-ray repair complementing 1): ISO PMID:19101034; ISO from CTD PMID:21983886 | susceptibility, ISO PMID:21983886
- Cdkn2a (cyclin dependent kinase inhibitor 2A): ISO from CTD PMID:20453839 | disease progression, ISO PMID:10090949; ISO PMID:25675863 | susceptibility, ISO PMID:26104880
- Tcf3 (transcription factor 3): ISO from CTD PMID:26214592
- Tert (telomerase reverse transcriptase): ISO PMID:15621763; ISO PMID:23066086
- Cd46 (CD46 antigen, complement regulatory protein): ISO PMID:16353080
- Uqcrh (ubiquinol-cytochrome c reductase hinge protein): ISO from OMIM; ISO from ClinVar PMID:25741868
- Aicda (activation-induced cytidine deaminase): treatment, ISO PMID:19759560
- Nat2 (N-acetyltransferase 2 (arylamine N-acetyltransferase)): ISO from CTD PMID:22200898 | susceptibility, ISO PMID:21888617; ISO PMID:25804798
- Crebbp (CREB binding protein): disease progression, ISO PMID:25917266
- Kmt2a (lysine (K)-specific methyltransferase 2A): IAGP from MouseDO; ISO from CTD PMID:24736461
- Myc (Myc proto-oncogene, bHLH transcription factor): disease progression, ISO PMID:25784651
- Mefv (Mediterranean fever): susceptibility, ISO PMID:22942567
- F3 (coagulation factor III, tissue factor): ISO PMID:8429686
- Prdm14 (PR domain containing 14): ISO from CTD PMID:19043588
- Cyp1b1 (cytochrome P450, family 1, subfamily b, polypeptide 1): ISO from CTD PMID:22674224
- Gstt1 (glutathione S-transferase, theta 1): disease progression, ISO PMID:10666194 | susceptibility, ISO PMID:14607752
- Gpx1 (glutathione peroxidase 1): ISO PMID:24698347 | treatment, ISO PMID:17317918
- Fga (fibrinogen alpha chain): ISO PMID:25317080
- Cspg4 (chondroitin sulfate proteoglycan 4): severity, ISO PMID:8562939
- Ehmt1 (euchromatic histone methyltransferase 1): ISO from CTD PMID:32889036
- Dpyd (dihydropyrimidine dehydrogenase): ISO PMID:26846104 | disease progression, ISO PMID:26846104
- Itpa (inosine triphosphatase (nucleoside triphosphate pyrophosphatase)): treatment, ISO PMID:22009189
- Cyba (cytochrome b-245, alpha polypeptide): ISO PMID:19222940
- Cfb (complement factor B): ISO PMID:6958349
- Bax (BCL2-associated X protein): ISO from CTD; ISO from OMIM
- Cdk6 (cyclin dependent kinase 6): ISO from CTD PMID:24736461
- Nsd2 (nuclear receptor binding SET domain protein 2): ISO from CTD PMID:24076604
- Duxbl1 (double homeobox B-like 1): ISO from CTD PMID:27776115
- Hlf (HLF transcription factor, PAR bZIP family): ISO from CTD PMID:26214592
- Tm9sf2 (transmembrane 9 superfamily member 2): ISO PMID:12730115
- Tyr (tyrosinase): ISO from ClinVar PMID:25577957
- Bcl2 (B cell leukemia/lymphoma 2): severity, ISO PMID:25982455
- Nsun2 (NOL1/NOP2/Sun domain family member 2): ISO from ClinVar PMID:25741868
- Tcn2 (transcobalamin 2): ISO PMID:8754152
- Fpgs (folylpolyglutamyl synthetase): ISO from CTD PMID:25013492
- Cyp1a1 (cytochrome P450, family 1, subfamily a, polypeptide 1): susceptibility, ISO PMID:22964275; ISO PMID:23725389
- Nbn (nibrin): ISO from CTD; ISO from OMIM; ISO from ClinVar PMID:11325820; 1 more
- Snrpe (small nuclear ribonucleoprotein E): severity, ISO PMID:23915977
- Hdac4 (histone deacetylase 4): treatment, ISO PMID:23948281
- Cyp1a2 (cytochrome P450, family 1, subfamily a, polypeptide 2): ISO from CTD PMID:22674224
- Slc19a1 (solute carrier family 19 (folate transporter), member 1): ISO from CTD PMID:17255265
- Rhog (ras homolog family member G): ISO from ClinVar PMID:9614181
- Nos3 (nitric oxide synthase 3, endothelial cell): disease progression, ISO PMID:20510681 | susceptibility, ISO PMID:23922896
- Cyp2d22 (cytochrome P450, family 2, subfamily d, polypeptide 22): susceptibility, ISO PMID:11037802; ISO PMID:19593802
- Kdm3b (KDM3B lysine (K)-specific demethylase 3B): ISO PMID:22615488
- Gstm1 (glutathione S-transferase, mu 1): disease progression, ISO PMID:10666194 | susceptibility, ISO PMID:14607752; ISO PMID:15738600
- Bcl2l1 (BCL2-like 1): ISO PMID:19020783 | treatment, ISO PMID:12469194
- Hck (Hck proto-oncogene, Src family tyrosine kinase): ISO from CTD PMID:17344919
- Ehmt2 (euchromatic histone lysine N-methyltransferase 2): ISO from CTD PMID:32889036
- Nqo1 (NAD(P)H dehydrogenase, quinone 1): ISO from CTD PMID:11774269; ISO PMID:11774269; ISO PMID:18444911
- Cast (calpastatin): ISO PMID:11264179
- H2-Ab1 (histocompatibility 2, class II antigen A, beta 1): ISO PMID:22434102; ISO PMID:9744491
- Ttc12 (tetratricopeptide repeat domain 12): ISO PMID:17657212
- Runx1 (runt related transcription factor 1): ISO from CTD PMID:17255265
- Mthfr (methylenetetrahydrofolate reductase): ISO from CTD PMID:16706930 | disease progression, ISO PMID:19923983 | treatment, ISO PMID:21644011
- Cyp2c29 (cytochrome P450, family 2, subfamily c, polypeptide 29): ISO from CTD PMID:22674224
- Tal1 (T cell acute lymphocytic leukemia 1): ISO from CTD; ISO from ClinVar; ISO from OMIM
- Arid5b (AT-rich interaction domain 5B): ISO from CTD PMID:19684603
- Hoxd4 (homeobox D4): ISO from CTD PMID:15776434
- Cebpe (CCAAT/enhancer binding protein epsilon): ISO from CTD PMID:19684604
- Pramex1 (PRAME like, X-linked 1): severity, ISO PMID:27275197
- Kdm6a (lysine (K)-specific demethylase 6A): severity, ISO PMID:22377896
- Abcc2 (ATP-binding cassette, sub-family C member 2): treatment, ISO PMID:24404132; ISO PMID:25007187
- Hdac2 (histone deacetylase 2): disease progression, ISO PMID:23948281
- Cyp3a13 (cytochrome P450, family 3, subfamily a, polypeptide 13): disease progression, ISO PMID:19650988 | susceptibility, ISO PMID:22215203
- Hfe (homeostatic iron regulator): ISO PMID:10627122; ISO PMID:17107905
- Tal2 (T cell acute lymphocytic leukemia 2): ISO from CTD; ISO from OMIM
- H2-Aa (histocompatibility 2, class II antigen A, alpha): ISO PMID:9744491
- Flt3 (FMS-like tyrosine kinase 3): ISO from CTD; ISO from OMIM; ISO from ClinVar PMID:25741868
- Gfi1b (growth factor independent 1B): ISO PMID:19360458
- Cd79b (CD79B antigen): ISO PMID:21487112
- Idh1 (isocitrate dehydrogenase 1 (NADP+), soluble): ISO from CTD PMID:22674224
- Cd86 (CD86 antigen): severity, ISO PMID:24283754
- Ikzf2 (IKAROS family zinc finger 2): ISO from CTD PMID:23334668
- Irf4 (interferon regulatory factor 4): ISO PMID:19897031
- Mtrr (5-methyltetrahydrofolate-homocysteine methyltransferase reductase): ISO from CTD PMID:17136115 | susceptibility, ISO PMID:17136115; ISO PMID:23940529
- Gnb1 (guanine nucleotide binding protein (G protein), beta 1): ISO from CTD; ISO from OMIM; ISO from ClinVar PMID:25485910
- Ercc2 (excision repair cross-complementing rodent repair deficiency, complementation group 2): ISO PMID:21987080
- Cyp2e1 (cytochrome P450, family 2, subfamily e, polypeptide 1): ISO from CTD PMID:11774269
- Casp8 (caspase 8): ISO from CTD PMID:22010212
- Gpi1 (glucose-6-phosphate isomerase 1): ISO PMID:6589021
- Tpmt (thiopurine methyltransferase): treatment, ISO PMID:17164697; ISO PMID:22009189
- Gh (growth hormone): treatment, ISO PMID:2494952
- Fas (Fas cell surface death receptor): ISO PMID:9711907 | disease progression, ISO PMID:10500800
- Trp53 (transformation related protein 53): ISO from CTD PMID:23334668
- Gsr (glutathione reductase): ISO PMID:24191316
- Abl1 (Abl proto-oncogene 1, non-receptor tyrosine kinase): ISO from CTD PMID:11984797
- H1f2 (H1.2 linker histone, cluster member): susceptibility, ISO PMID:19806355
- Kras (Kras proto-oncogene, GTPase): ISO PMID:17910045 | disease progression, ISO PMID:25917266
- Etv6 (ets variant 6): ISO from CTD PMID:17255265
- Bcr (BCR activator of RhoGEF and GTPase): ISO from CTD; ISO from OMIM; ISO from ClinVar PMID:25741868
- Erg (ETS transcription factor): ISO from CTD PMID:27776115; ISO from ClinVar PMID:27993330
- Pax5 (paired box 5): ISO from ClinVar PMID:25741868; ISO from CTD PMID:26214592 | susceptibility, ISO from OMIM
- Nras (Nras proto-oncogene, GTPase): disease progression, ISO PMID:25204082
- Hdac1 (histone deacetylase 1): disease progression, ISO PMID:23948281
- Csf3 (colony stimulating factor 3 (granulocyte)): treatment, ISO PMID:9250830
- Dntt (deoxynucleotidyltransferase, terminal): ISO PMID:7020399
- Nt5c2 (5'-nucleotidase, cytosolic II): ISO from CTD PMID:23377183

Genes annotated directly: IAGP from MouseDO (4):
Ezh2, Notch3, Pten, Lmo2

Shown not to apply (13):
- Dpyd : no association, ISO PMID:26846104
- Nat2 : no association, ISO PMID:22215203
- Tpmt : no association, ISO PMID:22009189; ISO PMID:24499706
- Gstm1 : no association, ISO PMID:12827651
- Ephx1 : no association, ISO PMID:21983886; ISO PMID:22200898
- Cdkn2a : no association, ISO PMID:9204978
- Ercc2 : no association, ISO PMID:19101034
- Hfe : no association, ISO PMID:10627122
- Gstp1 : no association, ISO PMID:23979883
- Mtr : no association, ISO PMID:22453148
- Cyp1a1 : no association, ISO PMID:16676594
- Xrcc1 : no association, ISO PMID:19101034
- Itpa : no association, ISO PMID:22009189

Further genes annotated to more specific terms (138):
- Acoxl (acyl-Coenzyme A oxidase-like)
- Ahr (aryl-hydrocarbon receptor)
- Akr1c18 (aldo-keto reductase family 1, member C18)
- Apoe (apolipoprotein E)
- Atf7ip (activating transcription factor 7 interacting protein)
- Atm (ataxia telangiectasia mutated)
- Bcl10 (B cell leukemia/lymphoma 10)
- Bcl11a (BCL11 transcription factor A)
- Bcl11b (B cell leukemia/lymphoma 11B)
- Birc5 (baculoviral IAP repeat-containing 5)
- Bmf (BCL2 modifying factor)
- Bmp6 (bone morphogenetic protein 6)
- Bmpr1a (bone morphogenetic protein receptor, type 1A)
- Brd2 (bromodomain containing 2)
- Btk (Bruton agammaglobulinemia tyrosine kinase)
- Card11 (caspase recruitment domain family, member 11)
- Cbl (Cbl proto-oncogene)
- Ccdc50 (coiled-coil domain containing 50)
- Ccn2 (cellular communication network factor 2)
- Ccnd3 (cyclin D3)
- Ccr4 (C-C motif chemokine receptor 4)
- Ccr7 (C-C motif chemokine receptor 7)
- Cd163 (CD163 antigen)
- Cd274 (CD274 antigen)
- Cd28 (CD28 antigen)
- Cd40 (CD40 antigen)
- Cd5 (CD5 antigen)
- Cd68 (CD68 antigen)
- Cd80 (CD80 antigen)
- Cnot3 (CCR4-NOT transcription complex, subunit 3)
- Cntn2 (contactin 2)
- Cpeb1 (cytoplasmic polyadenylation element binding protein 1)
- Csnk1a1 (casein kinase 1, alpha 1)
- Csnk2a1 (casein kinase 2, alpha 1 polypeptide)
- Csnk2b (casein kinase 2, beta polypeptide)
- Ctcf (CCCTC-binding factor)
- Ctla4 (cytotoxic T-lymphocyte-associated protein 4)
- Cxcr4 (C-X-C motif chemokine receptor 4)
- Cyp2b10 (cytochrome P450, family 2, subfamily b, polypeptide 10)
- Dkc1 (dyskeratosis congenita 1, dyskerin)
- Dnmt3b (DNA methyltransferase 3B)
- Ercc4 (excision repair cross-complementing rodent repair deficiency, complementation group 4)
- F13a1 (coagulation factor XIII, A1 subunit)
- Farp2 (FERM, RhoGEF and pleckstrin domain protein 2)
- Fbxw7 (F-box and WD-40 domain protein 7)
- Fh1 (fumarate hydratase 1)
- Foxp3 (forkhead box P3)
- Fyn (Fyn proto-oncogene, Src family tyrosine kinase)
- Gata2 (GATA binding protein 2)
- Gnas (GNAS complex locus)
- Gpr183 (G protein-coupled receptor 183)
- Hmga1 (high mobility group AT-hook 1)
- Hnrnpa2b1 (heterogeneous nuclear ribonucleoprotein A2/B1)
- Icam1 (intercellular adhesion molecule 1)
- Icos (inducible T cell co-stimulator)
- Ido1 (indoleamine 2,3-dioxygenase 1)
- Ifna1 (interferon alpha 1)
- Ifna2 (interferon alpha 2)
- Il19 (interleukin 19)
- Il1a (interleukin 1 alpha)
- Il1b (interleukin 1 beta)
- Il1rn (interleukin 1 receptor antagonist)
- Il2 (interleukin 2)
- Il4 (interleukin 4)
- Il5 (interleukin 5)
- Il6 (interleukin 6)
- Il7r (interleukin 7 receptor)
- Irf8 (interferon regulatory factor 8)
- Isx (intestine specific homeobox)
- Itga4 (integrin alpha 4)
- Jak1 (Janus kinase 1)
- Jak3 (Janus kinase 3)
- Lef1 (lymphoid enhancer binding factor 1)
- Lmo1 (LIM domain only 1)
- Lyl1 (lymphoblastomic leukemia 1)
- Mga (MAX gene associated)
- Mir143 (microRNA 143)
- Mir145a (microRNA 145a)
- Ms4a1 (membrane-spanning 4-domains, subfamily A, member 1)
- Msh6 (mutS homolog 6)
- Mtor (mechanistic target of rapamycin kinase)
- Myb (Myb proto-oncogene, transcription factor)
- Mycn (Mycn proto-oncogene, bHLH transcription factor)
- Nf1 (neurofibromin 1)
- Notch1 (notch 1)
- Nup98 (nucleoporin 98)
- P2rx7 (purinergic receptor P2X, ligand-gated ion channel, 7)
- Palb2 (partner and localizer of BRCA2)
- Pdgfra (platelet derived growth factor receptor, alpha polypeptide)
- Pecam1 (platelet/endothelial cell adhesion molecule 1)
- Phf6 (PHD finger protein 6)
- Plcg1 (phospholipase C, gamma 1)
- Plcg2 (phospholipase C, gamma 2)
- Pmaip1 (phorbol-12-myristate-13-acetate-induced protein 1)
- Polb (polymerase (DNA directed), beta)
- Ppp2r5c (protein phosphatase 2, regulatory subunit B', gamma)
- Prkcb (protein kinase C, beta)
- Prkd2 (protein kinase D2)
- Ptgs2 (prostaglandin-endoperoxide synthase 2)
- Ptpn11 (protein tyrosine phosphatase, non-receptor type 11)
- Ptpn2 (protein tyrosine phosphatase, non-receptor type 2)
- Qpct (glutaminyl-peptide cyclotransferase (glutaminyl cyclase))
- Rbl2 (RB transcriptional corepressor like 2)
- Rpl10 (ribosomal protein L10)
- Rpl11 (ribosomal protein L11)
- Rpl5 (ribosomal protein L5)
- Sf3b1 (splicing factor 3b, subunit 1)
- Smarca4 (SWI/SNF related, matrix associated, actin dependent regulator of chromatin, subfamily a, member 4)
- Sp140 (Sp140 nuclear body protein)
- Spi1 (Spi-1 proto-oncogene)
- Stat1 (signal transducer and activator of transcription 1)
- Stat3 (signal transducer and activator of transcription 3)
- Stat5a (signal transducer and activator of transcription 5A)
- Stat5b (signal transducer and activator of transcription 5B)
- Stk11 (serine/threonine kinase 11)
- Sufu (SUFU negative regulator of hedgehog signaling)
- Tcl1 (T cell lymphoma breakpoint 1)
- Tdo2 (tryptophan 2,3-dioxygenase)
- Terf2 (telomeric repeat binding factor 2)
- Tes (testin LIM domain protein)
- Tfpi (tissue factor pathway inhibitor)
- Tfrc (transferrin receptor)
- Thbd (thrombomodulin)
- Tlx1 (T cell leukemia, homeobox 1)
- Tnf (tumor necrosis factor)
- Tnfrsf10b (tumor necrosis factor receptor superfamily, member 10b)
- Tnfrsf11a (tumor necrosis factor receptor superfamily, member 11a, NFKB activator)
- Tnfsf11 (tumor necrosis factor (ligand) superfamily, member 11)
- Tnfsf13 (tumor necrosis factor (ligand) superfamily, member 13)
- Tnfsf8 (tumor necrosis factor (ligand) superfamily, member 8)
- Topbp1 (topoisomerase (DNA) II binding protein 1)
- Trp73 (transformation related protein 73)
- Tyk2 (tyrosine kinase 2)
- Vav1 (vav guanine nucleotide exchange factor 1)
- Vdr (vitamin D (1,25-dihydroxyvitamin D3) receptor)
- Wt1 (WT1 transcription factor)
- Zeb2 (zinc finger E-box binding homeobox 2)
- Zfp36l2 (zinc finger protein 36, C3H type-like 2)
